toxin resistance: decreased (part 4 of 8)
Saccharomyces cerevisiae S288C, Saccharomyces Genome Database phenotype annotations

The level of resistance to toxins, poisonous compounds that are produced by cells or organisms.

Child terms with annotated genes: toxin resistance: decreased (alamethicin F50) (26); toxin resistance: decreased (Ala-Eth) (53); toxin resistance: decreased (trichothecin) (120)

Genes whose perturbation gives this phenotype, continued:
- TDH1: null, classical genetics, Aβ42, increased resistance to Aβ42 toxicity, measured as a decrease in the percentage of dead cells or cel PMID:35373908
- CIS3 (Cis3p): null, homozygous diploid, systematic mutation set, lactoferricin amino acids 1-11, a derivative of a human cati PMID:23208710
- IES5: conditional, systematic mutation set, permissive temperature (22°C) | Aβ42, decreased resistance to the toxicity of Aβ42, a 42 AA aggregate prone proteolytic product of the hum PMID:32054832
- SSP120: null, homozygous diploid, systematic mutation set, lactoferricin amino acids 1-11, a derivative of a human cati PMID:23208710
- YMR052C-A: null, systematic mutation set, Aβ42, decreased resistance to the toxicity of Aβ42, a 42 AA aggregate prone proteolytic product of the hum PMID:32054832
- IKI3: null, homozygous diploid, systematic mutation set, MUC7 12-mer, a derivative of a human cationic antimicrobial  PMID:23208710; null, homozygous diploid, systematic mutation set, lactoferricin amino acids 1-11, a derivative of a human cati PMID:23208710
- ETT1 (Ett1p): null, homozygous diploid, systematic mutation set, histatin 12-mer, a derivative of a human cationic antimicrob PMID:23208710; null, homozygous diploid, systematic mutation set, lactoferricin amino acids 1-11, a derivative of a human cati PMID:23208710
- NAB6: null, homozygous diploid, systematic mutation set, K. lactis zymocin; partial growth inhibition on exposure to 66% zymocin; not inhibited by 33% zymoci PMID:19503795; null, systematic mutation set, Aβ42, decreased resistance to the toxicity of Aβ42, a 42 AA aggregate prone proteolytic product of the hum PMID:32054832
- MCD4: conditional, systematic mutation set, permissive temperature (22°C) | Aβ42, decreased resistance to the toxicity of Aβ42, a 42 AA aggregate prone proteolytic product of the hum PMID:32054832
- TGS1: null, systematic mutation set, Aβ42, decreased resistance to the toxicity of Aβ42, a 42 AA aggregate prone proteolytic product of the hum PMID:32054832
- MNN9: null, homozygous diploid, systematic mutation set, K. lactis zymocin; complete growth inhibition on exposure to 33% zymocin PMID:19503795
- NSE5: conditional, systematic mutation set, permissive temperature (22°C) | Aβ42, decreased resistance to the toxicity of Aβ42, a 42 AA aggregate prone proteolytic product of the hum PMID:32054832
- DPB3: null, homozygous diploid, systematic mutation set, MUC7 12-mer, a derivative of a human cationic antimicrobial  PMID:23208710; null, homozygous diploid, systematic mutation set, cathelicidin KR20, a derivative of a human cationic antimicr PMID:23208710; null, homozygous diploid, systematic mutation set, lactoferricin amino acids 1-11, a derivative of a human cati PMID:23208710
- GID11: null, systematic mutation set, α-synuclein, nonessential gene that, when deleted, leads to extreme sensitivity to low levels of α-syn that would PMID:28131822
- MMS2: null, homozygous diploid, systematic mutation set, MUC7 12-mer, a derivative of a human cationic antimicrobial  PMID:23208710; null, homozygous diploid, systematic mutation set, lactoferricin amino acids 1-11, a derivative of a human cati PMID:23208710
- GCD10: null, heterozygous diploid, systematic mutation set, histatin 12-mer, a derivative of a human cationic antimicrob PMID:23208710
- MRE11 (MRX complex nuclease subunit): conditional, systematic mutation set, permissive temperature (22°C) | Aβ42, decreased resistance to the toxicity of Aβ42, a 42 AA aggregate prone proteolytic product of the hum PMID:32054832; null, systematic mutation set, Aβ42, decreased resistance to the toxicity of Aβ42, a 42 AA aggregate prone proteolytic product of the hum PMID:32054832
- ATE1: null, systematic mutation set, α-synuclein, nonessential gene that, when deleted, leads to extreme sensitivity to low levels of α-syn that would PMID:28131822
- CDA2: null, systematic mutation set, α-synuclein, nonessential gene that, when deleted, leads to extreme sensitivity to low levels of α-syn that would PMID:28131822; overexpression, systematic mutation set, α-synuclein, overexpression enhances toxicity of α-syn PMID:28131822
- CEF1 (Cef1p): null, heterozygous diploid, systematic mutation set, MUC7 12-mer, a derivative of a human cationic antimicrobial  PMID:23208710; conditional, systematic mutation set, permissive temperature (22°C) | Aβ42, decreased resistance to the toxicity of Aβ42, a 42 AA aggregate prone proteolytic product of the hum PMID:32054832
- TAT1: null, homozygous diploid, systematic mutation set, K. lactis zymocin; partial growth inhibition on exposure to 66% zymocin; not inhibited by 33% zymoci PMID:19503795
- KSS1: null, systematic mutation set, α-synuclein, nonessential gene that, when deleted, leads to extreme sensitivity to low levels of α-syn that would PMID:28131822
- CDC6: overexpression, systematic mutation set, TDP-43; human RNA-binding protein that forms inclusions and aggregates in ALS disease models PMID:24336168
- TAF5: conditional, systematic mutation set, permissive temperature (22°C) | Aβ42, decreased resistance to the toxicity of Aβ42, a 42 AA aggregate prone proteolytic product of the hum PMID:32054832
- TUL1: null, systematic mutation set, α-synuclein, nonessential gene that, when deleted, leads to extreme sensitivity to low levels of α-syn that would PMID:28131822
- CHK1: null, systematic mutation set, Aβ42, decreased resistance to the toxicity of Aβ42, a 42 AA aggregate prone proteolytic product of the hum PMID:32054832
- MRPL11: null, systematic mutation set, HD53Q; Huntingtin protein, exon1 containing 53 polyglutamine repeats PMID:14657499; overexpression, systematic mutation set, α-synuclein, overexpression enhances toxicity of α-syn PMID:28131822
- COG6: null, classical genetics, alpha-synuclein PMID:14657499; null, systematic mutation set, alpha-synuclein PMID:14657499; null, systematic mutation set, α-synuclein, nonessential gene that, when deleted, leads to extreme sensitivity to low levels of α-syn that would PMID:28131822; 1 more
- VAN1: null, homozygous diploid, systematic mutation set, K. lactis zymocin; complete growth inhibition on exposure to 33% zymocin PMID:19503795
- SNG1 (Sng1p): null, systematic mutation set, HD53Q; Huntingtin protein, exon1 containing 53 polyglutamine repeats PMID:14657499
- SPC42: conditional, systematic mutation set, permissive temperature (22°C) | Aβ42, decreased resistance to the toxicity of Aβ42, a 42 AA aggregate prone proteolytic product of the hum PMID:32054832
- TOM70: null, classical genetics, Aβ42, increased resistance to Aβ42 toxicity, measured as a decrease in the percentage of dead cells or cel PMID:35373908
- RPS24A: null, homozygous diploid, systematic mutation set, MUC7 12-mer, a derivative of a human cationic antimicrobial  PMID:23208710; null, homozygous diploid, systematic mutation set, lactoferricin amino acids 1-11, a derivative of a human cati PMID:23208710
- SEY1: null, systematic mutation set, Aβ42, decreased resistance to the toxicity of Aβ42, a 42 AA aggregate prone proteolytic product of the hum PMID:32054832
- PIL1 (lipid-binding protein PIL1): null, systematic mutation set, Aβ42, decreased resistance to the toxicity of Aβ42, a 42 AA aggregate prone proteolytic product of the hum PMID:32054832
- NDC80: conditional, systematic mutation set, permissive temperature (22°C) | Aβ42, decreased resistance to the toxicity of Aβ42, a 42 AA aggregate prone proteolytic product of the hum PMID:32054832
- CUE1 (Cue1p): null, classical genetics, Htt103Q; Huntingtin protein, exon1 containing 103 polyglutamine repeats PMID:19015277; null, systematic mutation set, Aβ42, decreased resistance to the toxicity of Aβ42, a 42 AA aggregate prone proteolytic product of the hum PMID:32054832
- ATP5: null, homozygous diploid, systematic mutation set, K. lactis zymocin; complete growth inhibition on exposure to 33% zymocin PMID:19503795
- HOM2: null, homozygous diploid, systematic mutation set, K. lactis zymocin; complete growth inhibition on exposure to 66% zymocin PMID:19503795
- ERG3 (C-5 sterol desaturase): conditional, systematic mutation set, permissive temperature (22°C) | Aβ42, decreased resistance to the toxicity of Aβ42, a 42 AA aggregate prone proteolytic product of the hum PMID:32054832
- SNF5: null, classical genetics, K. lactis zymocin; 45% (v/v) PMID:12242498; null, homozygous diploid, systematic mutation set, K. lactis zymocin; complete growth inhibition on exposure to 33% zymocin PMID:19503795; null, systematic mutation set, α-synuclein, nonessential gene that, when deleted, leads to extreme sensitivity to low levels of α-syn that would PMID:28131822
- PPH21: null, systematic mutation set, α-synuclein, nonessential gene that, when deleted, leads to extreme sensitivity to low levels of α-syn that would PMID:28131822
- HSP104 (chaperone ATPase HSP104): activation, classical genetics, increased EWSR1 proteotoxicity; note: exhibits reduced alpha-synuclein, FUS and TDP-43 proteotoxicit PMID:25062688; activation, classical genetics, increased EWSR1 proteotoxicity; also observed for hsp104-A503S and hsp104-A503G; note: exhibits redu PMID:25062688
- TSC11: overexpression, systematic mutation set, TDP-43; human RNA-binding protein that forms inclusions and aggregates in ALS disease models PMID:24336168
- SUV3: null, systematic mutation set, alpha-synuclein PMID:14657499; null, homozygous diploid, systematic mutation set, K. lactis zymocin; complete growth inhibition on exposure to 33% zymocin PMID:19503795
- VPS41: null, systematic mutation set, Aβ42, decreased resistance to the toxicity of Aβ42, a 42 AA aggregate prone proteolytic product of the hum PMID:32054832
- LAF1: null, systematic mutation set, Aβ42, decreased resistance to the toxicity of Aβ42, a 42 AA aggregate prone proteolytic product of the hum PMID:32054832
- RPL31A: null, homozygous diploid, systematic mutation set, K. lactis zymocin; complete growth inhibition on exposure to 66% zymocin PMID:19503795
- DOA4 (ubiquitin-specific protease DOA4): null, homozygous diploid, systematic mutation set, K. lactis zymocin; complete growth inhibition on exposure to 33% zymocin PMID:19503795; null, homozygous diploid, competitive growth, MUC7 12-mer RKSYKCLHKRCR; cationic antimicrobial peptide derived from human salivary mucin PMID:19596888; overexpression, systematic mutation set, α-synuclein, overexpression enhances toxicity of α-syn PMID:28131822
- HMS1: null, classical genetics, HD20Q; Huntingtin protein, exon1 containing 20 polyglutamine repeats PMID:14657499; null, systematic mutation set, HD53Q; Huntingtin protein, exon1 containing 53 polyglutamine repeats PMID:14657499
- VMS1: null, homozygous diploid, systematic mutation set, lactoferricin amino acids 1-11, a derivative of a human cati PMID:23208710; null, systematic mutation set, α-synuclein, nonessential gene that, when deleted, leads to extreme sensitivity to low levels of α-syn that would PMID:28131822; null, systematic mutation set, Aβ42, decreased resistance to the toxicity of Aβ42, a 42 AA aggregate prone proteolytic product of the hum PMID:32054832
- ATG31: null, classical genetics, Aβ42, increased resistance to Aβ42 toxicity, measured as a decrease in the percentage of dead cells or cel PMID:35373908
- SWF1: conditional, systematic mutation set, permissive temperature (22°C) | Aβ42, decreased resistance to the toxicity of Aβ42, a 42 AA aggregate prone proteolytic product of the hum PMID:32054832
- BNI5: null, homozygous diploid, systematic mutation set, MUC7 12-mer, a derivative of a human cationic antimicrobial  PMID:23208710; null, homozygous diploid, systematic mutation set, cathelicidin KR20, a derivative of a human cationic antimicr PMID:23208710; null, homozygous diploid, systematic mutation set, histatin 12-mer, a derivative of a human cationic antimicrob PMID:23208710; 1 more
- NAT1: null, systematic mutation set, Aβ42, decreased resistance to the toxicity of Aβ42, a 42 AA aggregate prone proteolytic product of the hum PMID:32054832
- INP53: null, systematic mutation set, α-synuclein, nonessential gene that, when deleted, leads to extreme sensitivity to low levels of α-syn that would PMID:28131822; null, systematic mutation set, Aβ42, decreased resistance to the toxicity of Aβ42, a 42 AA aggregate prone proteolytic product of the hum PMID:32054832
- RIM9: null, homozygous diploid, competitive growth, MUC7 12-mer RKSYKCLHKRCR; cationic antimicrobial peptide derived from human salivary mucin PMID:19596888; null, homozygous diploid, systematic mutation set, cathelicidin KR20, a derivative of a human cationic antimicr PMID:23208710; null, homozygous diploid, systematic mutation set, histatin 12-mer, a derivative of a human cationic antimicrob PMID:23208710; 1 more
- EMA17: null, homozygous diploid, systematic mutation set, cathelicidin KR20, a derivative of a human cationic antimicr PMID:23208710; null, homozygous diploid, systematic mutation set, histatin 12-mer, a derivative of a human cationic antimicrob PMID:23208710; null, homozygous diploid, systematic mutation set, lactoferricin amino acids 1-11, a derivative of a human cati PMID:23208710
- YDL211C: null, homozygous diploid, systematic mutation set, histatin 12-mer, a derivative of a human cationic antimicrob PMID:23208710
- RPN5: null, heterozygous diploid, systematic mutation set, MUC7 12-mer, a derivative of a human cationic antimicrobial  PMID:23208710; null, heterozygous diploid, systematic mutation set, cathelicidin KR20, a derivative of a human cationic antimicr PMID:23208710; null, heterozygous diploid, systematic mutation set, histatin 12-mer, a derivative of a human cationic antimicrob PMID:23208710
- NRP1: null, systematic mutation set, α-synuclein, nonessential gene that, when deleted, leads to extreme sensitivity to low levels of α-syn that would PMID:28131822
- SSD1: null, classical genetics, plant antifungal protein osmotin; 300 ug/ml PMID:11208019; reduction of function, classical genetics, plant antifungal protein osmotin; 300 ug/ml PMID:11208019; null, classical genetics, PAF26, de novo-designed antimicrobial hexapeptide; 64 uM PMID:21078184
- DHR2: conditional, systematic mutation set, permissive temperature (22°C) | Aβ42, decreased resistance to the toxicity of Aβ42, a 42 AA aggregate prone proteolytic product of the hum PMID:32054832
- HSL1: null, systematic mutation set, Aβ42, decreased resistance to the toxicity of Aβ42, a 42 AA aggregate prone proteolytic product of the hum PMID:32054832
- RAD23: null, systematic mutation set, Aβ42, decreased resistance to the toxicity of Aβ42, a 42 AA aggregate prone proteolytic product of the hum PMID:32054832
- THI22: null, systematic mutation set, Aβ42, decreased resistance to the toxicity of Aβ42, a 42 AA aggregate prone proteolytic product of the hum PMID:32054832
- GPI17: null, heterozygous diploid, systematic mutation set, MUC7 12-mer, a derivative of a human cationic antimicrobial  PMID:23208710; conditional, systematic mutation set, permissive temperature (22°C) | Aβ42, decreased resistance to the toxicity of Aβ42, a 42 AA aggregate prone proteolytic product of the hum PMID:32054832
- SPT7: null, homozygous diploid, systematic mutation set, K. lactis zymocin; complete growth inhibition on exposure to 33% zymocin PMID:19503795
- SQT1: null, heterozygous diploid, systematic mutation set, histatin 12-mer, a derivative of a human cationic antimicrob PMID:23208710; conditional, systematic mutation set, permissive temperature (22°C) | Aβ42, decreased resistance to the toxicity of Aβ42, a 42 AA aggregate prone proteolytic product of the hum PMID:32054832
- NOT3: null, classical genetics, K. lactis zymocin; 50% (v/v) PMID:12242498
- MTC3: null, systematic mutation set, alpha-synuclein PMID:14657499
- PHO87: null, homozygous diploid, systematic mutation set, cathelicidin KR20, a derivative of a human cationic antimicr PMID:23208710
- PYC2: null, homozygous diploid, systematic mutation set, cathelicidin KR20, a derivative of a human cationic antimicr PMID:23208710; null, homozygous diploid, systematic mutation set, lactoferricin amino acids 1-11, a derivative of a human cati PMID:23208710
- UBC6: null, classical genetics, Htt103Q; Huntingtin protein, exon1 containing 103 polyglutamine repeats PMID:19015277
- HLJ1: null, classical genetics, HD53Q; Huntingtin protein, exon1 containing 53 polyglutamine repeats PMID:14657499; null, systematic mutation set, HD53Q; Huntingtin protein, exon1 containing 53 polyglutamine repeats PMID:14657499; repressible, systematic mutation set, TDP-43; human RNA-binding protein that forms inclusions and aggregates in ALS disease models PMID:23104007
- BOS1: conditional, systematic mutation set, permissive temperature (22°C) | Aβ42, decreased resistance to the toxicity of Aβ42, a 42 AA aggregate prone proteolytic product of the hum PMID:32054832
- EFM4: null, homozygous diploid, systematic mutation set, cathelicidin KR20, a derivative of a human cationic antimicr PMID:23208710
- KHA1: null, homozygous diploid, systematic mutation set, K. lactis zymocin; complete growth inhibition on exposure to 66% zymocin PMID:19503795
- APM2: null, classical genetics, HD20Q; Huntingtin protein, exon1 containing 20 polyglutamine repeats PMID:14657499; null, systematic mutation set, HD53Q; Huntingtin protein, exon1 containing 53 polyglutamine repeats PMID:14657499
- SWT1: null, systematic mutation set, Aβ42, decreased resistance to the toxicity of Aβ42, a 42 AA aggregate prone proteolytic product of the hum PMID:32054832
- CIT1: null, classical genetics, Aβ42, increased resistance to Aβ42 toxicity, measured as a decrease in the percentage of dead cells or cel PMID:35373908
- YAF9 (YEATS domain-containing protein YAF9): null, homozygous diploid, systematic mutation set, K. lactis zymocin; complete growth inhibition on exposure to 66% zymocin PMID:19503795
- VHS1: overexpression, systematic mutation set, TDP-43; human RNA-binding protein that forms inclusions and aggregates in ALS disease models PMID:24336168
- UBI4: null, classical genetics, Aβ42, increased resistance to Aβ42 toxicity, measured as a decrease in the percentage of dead cells or cel PMID:35373908; null, classical genetics, α-synuclein, increased sensitivity to aggregation-prone α-synuclein or the toxic mutant variant A53T PMID:40992376; reduction of function, classical genetics, α-synuclein, increased sensitivity to aggregation-prone α-synuclein or the toxic mutant variant A53T PMID:40992376
- DCG1 (Dcg1p): null, classical genetics, HD20Q; Huntingtin protein, exon1 containing 20 polyglutamine repeats PMID:14657499; null, systematic mutation set, HD53Q; Huntingtin protein, exon1 containing 53 polyglutamine repeats PMID:14657499
- YKT6: null, heterozygous diploid, systematic mutation set, MUC7 12-mer, a derivative of a human cationic antimicrobial  PMID:23208710; null, heterozygous diploid, systematic mutation set, lactoferricin amino acids 1-11, a derivative of a human cati PMID:23208710
- ERG6: null, homozygous diploid, systematic mutation set, K. lactis zymocin; complete growth inhibition on exposure to 66% zymocin PMID:19503795
- RCI37: null, homozygous diploid, systematic mutation set, MUC7 12-mer, a derivative of a human cationic antimicrobial  PMID:23208710; null, homozygous diploid, systematic mutation set, cathelicidin KR20, a derivative of a human cationic antimicr PMID:23208710; null, homozygous diploid, systematic mutation set, histatin 12-mer, a derivative of a human cationic antimicrob PMID:23208710; 1 more
- SOL1: overexpression, systematic mutation set, TDP-43; human RNA-binding protein that forms inclusions and aggregates in ALS disease models PMID:24336168
- YCL001W-A: null, homozygous diploid, competitive growth, MUC7 12-mer RKSYKCLHKRCR; cationic antimicrobial peptide derived from human salivary mucin PMID:19596888; null, homozygous diploid, systematic mutation set, MUC7 12-mer, a derivative of a human cationic antimicrobial  PMID:23208710; null, homozygous diploid, systematic mutation set, cathelicidin KR20, a derivative of a human cationic antimicr PMID:23208710; 2 more
- YJL135W: null, systematic mutation set, alpha-synuclein PMID:14657499
- RPS29A (40S ribosomal protein uS14 RPS29A): null, homozygous diploid, systematic mutation set, MUC7 12-mer, a derivative of a human cationic antimicrobial  PMID:23208710
- GDA1: null, classical genetics, HD20Q; Huntingtin protein, exon1 containing 20 polyglutamine repeats PMID:14657499; null, systematic mutation set, HD53Q; Huntingtin protein, exon1 containing 53 polyglutamine repeats PMID:14657499; null, homozygous diploid, systematic mutation set, lactoferricin amino acids 1-11, a derivative of a human cati PMID:23208710
- YCL042W: null, systematic mutation set, alpha-synuclein PMID:14657499
- QRI5: null, homozygous diploid, systematic mutation set, histatin 12-mer, a derivative of a human cationic antimicrob PMID:23208710
- ERG11: null, heterozygous diploid, systematic mutation set, MUC7 12-mer, a derivative of a human cationic antimicrobial  PMID:23208710; null, heterozygous diploid, systematic mutation set, histatin 12-mer, a derivative of a human cationic antimicrob PMID:23208710; null, heterozygous diploid, systematic mutation set, lactoferricin amino acids 1-11, a derivative of a human cati PMID:23208710
- LAS17 (actin-binding protein LAS17): conditional, systematic mutation set, permissive temperature (22°C) | Aβ42, decreased resistance to the toxicity of Aβ42, a 42 AA aggregate prone proteolytic product of the hum PMID:32054832
- WHI2: null, homozygous diploid, systematic mutation set, MUC7 12-mer, a derivative of a human cationic antimicrobial  PMID:23208710; null, homozygous diploid, systematic mutation set, cathelicidin KR20, a derivative of a human cationic antimicr PMID:23208710; null, homozygous diploid, systematic mutation set, histatin 12-mer, a derivative of a human cationic antimicrob PMID:23208710; 1 more
- SYF1 (mRNA splicing protein SYF1): conditional, systematic mutation set, permissive temperature (22°C) | Aβ42, decreased resistance to the toxicity of Aβ42, a 42 AA aggregate prone proteolytic product of the hum PMID:32054832
- RMR1 (Rmr1p): null, homozygous diploid, competitive growth, MUC7 12-mer RKSYKCLHKRCR; cationic antimicrobial peptide derived from human salivary mucin PMID:19596888
- PGD1: null, homozygous diploid, systematic mutation set, K. lactis zymocin; complete growth inhibition on exposure to 66% zymocin PMID:19503795
- TUB1: null, heterozygous diploid, systematic mutation set, MUC7 12-mer, a derivative of a human cationic antimicrobial  PMID:23208710; null, heterozygous diploid, systematic mutation set, histatin 12-mer, a derivative of a human cationic antimicrob PMID:23208710; null, heterozygous diploid, systematic mutation set, lactoferricin amino acids 1-11, a derivative of a human cati PMID:23208710
- PSR1: null, homozygous diploid, systematic mutation set, cathelicidin KR20, a derivative of a human cationic antimicr PMID:23208710
- RPL35A: null, systematic mutation set, Aβ42, decreased resistance to the toxicity of Aβ42, a 42 AA aggregate prone proteolytic product of the hum PMID:32054832
- RRT8 (Rrt8p): null, systematic mutation set, Aβ42, decreased resistance to the toxicity of Aβ42, a 42 AA aggregate prone proteolytic product of the hum PMID:32054832
- HAM1: null, systematic mutation set, α-synuclein, nonessential gene that, when deleted, leads to extreme sensitivity to low levels of α-syn that would PMID:28131822
- UBC8: null, systematic mutation set, alpha-synuclein PMID:14657499
- YML089C: null, systematic mutation set, alpha-synuclein PMID:14657499
- PHO90: null, systematic mutation set, α-synuclein, nonessential gene that, when deleted, leads to extreme sensitivity to low levels of α-syn that would PMID:28131822
- SAP4: null, systematic mutation set, alpha-synuclein PMID:14657499
- ACE2: null, systematic mutation set, α-synuclein, nonessential gene that, when deleted, leads to extreme sensitivity to low levels of α-syn that would PMID:28131822
- YKU70: repressible, systematic mutation set, TDP-43; human RNA-binding protein that forms inclusions and aggregates in ALS disease models PMID:23104007
- GRE3: repressible, systematic mutation set, TDP-43; human RNA-binding protein that forms inclusions and aggregates in ALS disease models PMID:23104007
- CTP1: null, homozygous diploid, competitive growth, MUC7 12-mer RKSYKCLHKRCR; cationic antimicrobial peptide derived from human salivary mucin PMID:19596888; null, homozygous diploid, systematic mutation set, cathelicidin KR20, a derivative of a human cationic antimicr PMID:23208710; null, homozygous diploid, systematic mutation set, histatin 12-mer, a derivative of a human cationic antimicrob PMID:23208710; 1 more
- SAF1: null, systematic mutation set, α-synuclein, nonessential gene that, when deleted, leads to extreme sensitivity to low levels of α-syn that would PMID:28131822
- BET3: conditional, systematic mutation set, permissive temperature (22°C) | Aβ42, decreased resistance to the toxicity of Aβ42, a 42 AA aggregate prone proteolytic product of the hum PMID:32054832
- CAJ1: null, homozygous diploid, systematic mutation set, lactoferricin amino acids 1-11, a derivative of a human cati PMID:23208710
- QCR10 (ubiquinol--cytochrome-c reductase subunit 10): null, homozygous diploid, systematic mutation set, cathelicidin KR20, a derivative of a human cationic antimicr PMID:23208710
- STT4 (1-phosphatidylinositol 4-kinase STT4): null, heterozygous diploid, systematic mutation set, histatin 12-mer, a derivative of a human cationic antimicrob PMID:23208710; conditional, systematic mutation set, permissive temperature (22°C) | Aβ42, decreased resistance to the toxicity of Aβ42, a 42 AA aggregate prone proteolytic product of the hum PMID:32054832
- ERB1: repressible, systematic mutation set, TDP-43; human RNA-binding protein that forms inclusions and aggregates in ALS disease models PMID:23104007
- YRB30: null, classical genetics, HD20Q; Huntingtin protein, exon1 containing 20 polyglutamine repeats PMID:14657499; null, systematic mutation set, HD53Q; Huntingtin protein, exon1 containing 53 polyglutamine repeats PMID:14657499
- CDC1: conditional, systematic mutation set, permissive temperature (22°C) | Aβ42, decreased resistance to the toxicity of Aβ42, a 42 AA aggregate prone proteolytic product of the hum PMID:32054832
- NOC3: repressible, systematic mutation set, TDP-43; human RNA-binding protein that forms inclusions and aggregates in ALS disease models PMID:23104007
- SMF2: repressible, systematic mutation set, TDP-43; human RNA-binding protein that forms inclusions and aggregates in ALS disease models PMID:23104007
- YBR219C: null, homozygous diploid, systematic mutation set, lactoferricin amino acids 1-11, a derivative of a human cati PMID:23208710
- UBP15: null, systematic mutation set, α-synuclein, nonessential gene that, when deleted, leads to extreme sensitivity to low levels of α-syn that would PMID:28131822
- SAM2: null, classical genetics, HD20Q; Huntingtin protein, exon1 containing 20 polyglutamine repeats PMID:14657499; null, systematic mutation set, HD53Q; Huntingtin protein, exon1 containing 53 polyglutamine repeats PMID:14657499
- YDR269C: null, homozygous diploid, systematic mutation set, K. lactis zymocin; complete growth inhibition on exposure to 66% zymocin PMID:19503795
- HRK1 (putative serine/threonine protein kinase HRK1): null, homozygous diploid, systematic mutation set, MUC7 12-mer, a derivative of a human cationic antimicrobial  PMID:23208710; null, homozygous diploid, systematic mutation set, cathelicidin KR20, a derivative of a human cationic antimicr PMID:23208710; null, homozygous diploid, systematic mutation set, histatin 12-mer, a derivative of a human cationic antimicrob PMID:23208710
- PGK1: repressible, systematic mutation set, TDP-43; human RNA-binding protein that forms inclusions and aggregates in ALS disease models PMID:23104007
- NNF2: null, homozygous diploid, systematic mutation set, histatin 12-mer, a derivative of a human cationic antimicrob PMID:23208710
- VPS9: null, homozygous diploid, competitive growth, MUC7 12-mer RKSYKCLHKRCR; cationic antimicrobial peptide derived from human salivary mucin PMID:19596888; null, systematic mutation set, Aβ42, decreased resistance to the toxicity of Aβ42, a 42 AA aggregate prone proteolytic product of the hum PMID:32054832
- MSN5: null, homozygous diploid, systematic mutation set, cathelicidin KR20, a derivative of a human cationic antimicr PMID:23208710; overexpression, systematic mutation set, TDP-43; human RNA-binding protein that forms inclusions and aggregates in ALS disease models PMID:24336168; null, systematic mutation set, Aβ42, decreased resistance to the toxicity of Aβ42, a 42 AA aggregate prone proteolytic product of the hum PMID:32054832
- KGD1: null, classical genetics, HD20Q; Huntingtin protein, exon1 containing 20 polyglutamine repeats PMID:14657499; null, systematic mutation set, HD53Q; Huntingtin protein, exon1 containing 53 polyglutamine repeats PMID:14657499
- PER1: null, homozygous diploid, systematic mutation set, K. lactis zymocin; complete growth inhibition on exposure to 33% zymocin PMID:19503795; null, homozygous diploid, systematic mutation set, histatin 12-mer, a derivative of a human cationic antimicrob PMID:23208710
- YKL162C-A: repressible, systematic mutation set, TDP-43; human RNA-binding protein that forms inclusions and aggregates in ALS disease models PMID:23104007
- YNL266W: null, systematic mutation set, Aβ42, decreased resistance to the toxicity of Aβ42, a 42 AA aggregate prone proteolytic product of the hum PMID:32054832
